Gene list: PMC10164992-Table 3.xlsx-EGFR co-mutations-Gene EGFR
Species: Homo sapiens
Database: Enrichr library Rummagene kinases
Study: PMC10164992
Set type: gene sets mined from supplementary tables of open-access papers
Resource: https://rummagene.com/

Genes (229):
DIS3, NTRK2, AMER1, KMT2C, CCNE1, LATS2, EED, NFKBIA, NCOA3, PTPRS, XRCC2, IGF2, RB1, PIK3R3, RICTOR, ICOSLG, NOTCH4, BRCA2, NTRK3, WT1, STK40, FLT4, FOXA1, ERCC3, KDR,
PRKAR1A, TP63, PIK3CA, MYCN, FLCN, ARID2, MET, POLD1, EPHA3, CSF1R, STK11, RUNX1, TGFBR2, BLM, RECQL4, SMO, TMPRSS2, PRDM1, KDM5A, GNAQ, ALOX12B, CUL3, SUFU, FGFR1, PTEN,
MCL1, NOTCH2, NOTCH3, GNAS, KDM5C, ASXL2, CREBBP, MST1R, MDC1, ZFHX3, PALB2, SOX17, PIK3CB, NUP93, IRS2, TRAF7, TET2, TENT5C, ASXL1, EZH2, CARD11, PTPRD, KEAP1, CDH1, LATS1,
INSR, FIP1L1, ACVR1, PIK3CG, CASP8, PTPN11, ATR, ERG, BIRC8, GLI1, MPL, FOXO1, STAT5B, EPHA7, GREM1, AURKA, FYN, BCL6, CTCF, MED12, FUBP1, MUTYH, MDM2, EPHA5, FLT3,
BRIP1, RPS6KA4, PIK3R1, BIRC3, CDK6, RAD50, BRCA1, ATRX, RAD51D, AXL, BRAF, AKT1, TERT, PRKN, NEGR1, XIAP, STAG2, PIK3C2G, PAK1, GRIN2A, FOXP1, SDHAF2, NTRK1, KMT2D, MLH1,
RASA1, NOTCH1, MAP3K13, AR, AXIN2, CXCR4, MITF, REL, JAK3, ETV6, MGA, IFNGR1, PLK2, FH, SETD2, GSK3B, TSC2, ABL1, DOT1L, FANCA, JAK2, JUN, ID3, CHEK1, MSH6,
PIK3R2, MAP3K1, RET, ROS1, SRC, RPTOR, TCF7L2, CCND2, PDGFRA, FAT1, EPHB1, SOX2, TSC1, FGF3, ALK, NFE2L2, PDGFRB, BORCS8-MEF2B, PLCG2, SF3B1, DICER1, APC, TET1, GATA2, MEF2B,
IRF4, RBM10, NBN, YES1, PAX5, ATM, RAC1, PGR, MRE11, CTLA4, IRS1, CIC, PPP2R1A, EGFR, INPP4B, NF1, CDKN2C, PAK5, SMARCA4, IKZF1, BARD1, HGF, CTNNB1, TBX3, COP1,
EP300, BCOR, FOXL2, ARID1A, CDKN2A, DNMT1, MAX, CCND3, BTK, DNAJB1, IL7R, DNMT3B, XPO1, ERCC2, SPEN, TP53, SYK, ERBB3, BAP1, NCOR1, INPP4A, FLT1, NSD1, KIT, SMARCD1,
MTOR, ARID1B, KMT2A, AKT2
